Symplast
Homo sapiens, Harmonizome dataset COMPARTMENTS Text-mining Protein Localization Evidence Scores 2025

The interconnected cell membranes and intracellular regions of a plant. The interconnections occur via the plasmodesmata. (Gene Ontology, GO_0055044)

Link: http://amigo.geneontology.org/amigo/term/GO:0055044
Set type: cellular component
Association: protein-cellular component associations from automated text-mining of biomedical literature
Measurement: association by text-mining

Genes (1000):
GOLPH3, CA8, MYB, SLC11A1, AGO1, PCDHGA5, PCDHB16, DICER1, KDELR1, AGO4, SIX5, SLC10A3, MISP, LAX1, PCDHB11, GUSB, PRODH, ZBTB25, HBS1L, PPA1, SFRP4, ZNF346, PPBP, UGP2, SLC1A5,
PPP3R2, CHORDC1, EEF1A1, CALM3, HSPA4, CALR, GIPC1, CALML3, CALML6, CALML4, CALML5, TXN2, MAGEB2, ALDH18A1, ATP12A, ATP4A, ADCY10, AGO2, TAX1BP3, TFF3, CWC15, TNFRSF10B, ASZ1, ADCY4, APEX1,
PDE7A, CPM, FBL, CD302, WFDC13, MAPK6, NLRX1, SKP1, EEF1A2, HPGDS, EIF4E, PXDNL, SNRK, PXDN, AGO3, SLC50A1, DNAJC22, FBF1, IL17C, MT1E, FRK, HSP90AA1, NSG2, SIDT1, HSP90AB1,
MAPK4, FNDC3A, CTTNBP2, MILR1, MIOX, LOC102724560, SLC30A1, PYDC1, MYC, SLC39A1, UGDH, NIF3L1, TPCN1, PRH1, CALD1, LSM4, MLEC, BNIP2, AMY1B, PRH2, SLC31A1, FHDC1, SEC24A, PIWIL1, DBI,
EMG1, SLC6A7, BCKDHA, ALG11, EIF4G1, GAPDH, SLC31A2, PIWIL4, PSG6, GSR, H2BC21, NAA15, AMY2A, AMY2B, GLMN, ZNF398, EBF3, MYH14, MAP2K5, SLC48A1, ETF1, CUL1, PEBP1, SLC26A2, EXOC7,
GLRX, GNPDA1, DROSHA, AHCY, LGALS4, RSPH3, GABARAPL2, NFYC, TCF15, SLCO6A1, SIX3, CCNL2, CCT8, HSPB6, PSG4, RTN1, TRPC4AP, CALR3, GABARAPL1, AGFG1, UGT3A2, TXK, AGL, DNAH8, AK5,
REM1, SLC40A1, PITX2, UGT3A1, SRRT, CAMTA2, GLIS3, TGFBI, PRPF38B, PSG9, EEF1B2, NFYB, LIM2, GDPGP1, GTF3A, PCSK5, BBOX1, GPSM2, SYT1, PNMA1, SLC13A4, ANXA8L1, P3H3, PFN3, G6PC1,
R3HCC1L, ACSL6, TRIT1, RTN3, PSORS1C2, FKBPL, MRS2, SPEM1, SOS2, NBR1, NLRP2, LOX, EBF1, HSPA8, IGSF9, TAC4, SLC30A10, NPR1, GLUL, SIX6, LAMTOR5, PIN4, DET1, CYP51A1, NFYA,
RPS2, DENND2B, CIRBP, RFX2, PIK3C2A, ACP7, PFN1, CSNK2A2, REEP5, PAPSS2, SMARCA2, H3-3B, PSMD5, DNAJB1, SHMT1, NECTIN3, ACSL1, CHD7, CANX, NCBP1, HSPD1, PGK2, PABPC1, CFH, H3-5,
H3-7, H3-4, SIX4, MAP3K1, OSBP, CRY2, GBE1, ADH5, ABCA3, PLPP6, ANKRD46, CRYGD, PFN4, ADCY5, TBL1X, GPX7, DEFB103A, CTDSPL, SYCP2, DCTN2, MAP2K2, CRY1, ESYT1, IPO5, NCBP2,
SOS1, NRIP1, PAPSS1, TMEM37, PIGP, CD34, MOAP1, GPX3, GPX6, AOC2, FDX1, EIF4A1, SLC44A1, ALDH5A1, MDH2, OPN1LW, DDX42, TOM1, GPX2, RAB5A, FABP9, ATL2, MTERF1, DAD1, PNMA3,
AGPS, ATP6AP1, GPX5, GPX8, TPT1, AKTIP, MTR, SERPINB9, ESF1, CDK5R1, EIF4A2, ALDH4A1, CAMTA1, SEC14L1, ISYNA1, RPL5, TENT5D, ADGRL1, NUDT10, EXOC2, SP100, AHSA1, TMBIM6, CTDSP2, COMT,
COX19, TINF2, DNAJC13, GGH, CHMP1A, LRR1, MAT1A, POTEF, MLST8, PIGM, RAP2A, HAO1, PGC, PPIG, TNP2, UBL5, TM9SF1, CHIT1, UBL4A, HSPE1, EIF5AL1, CD2, ESYT2, GLO1, ERN2,
SIX1, ABCC1, UGT2B11, MAP2K1, ACO1, TLN2, LACC1, SMARCA4, PLEK2, RABGAP1, UGT2B28, MT1A, MAP4, AKT1, PLEK, CLNS1A, UGT2A3, UGT2B10, UGT2A2, SCD, TFAP2A, FHL5, UGT1A5, GAPDHS, ARF1,
ATL3, TNP1, TFDP3, H6PD, RPTOR, POGK, TLN1, SUGT1, SEBOX, OPHN1, SLC35A2, RBX1, COPS4, EDF1, ASCC3, ALYREF, SNX1, DEF8, TP53, SRSF1, UGT2B4, OSBP2, UGT1A3, COIL, VAPA,
PPP4R1, ACOX1, MAPK3, TUBA3D, BBX, RBM8A, RAN, UGT2B15, MCTP1, NUP85, CLINT1, NFXL1, MYO5A, VCP, SORD, SOX30, TERF1, LDLR, MCTP2, VTA1, OPRPN, UGT2B17, CETN1, XPO7, TPM3,
SLC15A4, H2AZ1, LAP3, BCL11B, CHMP2A, NAT8, SAR1A, HNF1A, PPP3R1, GLS2, AMY1C, YME1L1, PZP, RBM27, UGT1A9, TMEM208, SAPCD1, CPA1, VAX1, STIP1, TUB, GPR132, STRA8, TYRP1, BLCAP,
DACT1, PLEKHA3, BNIP1, DNAL1, EBF4, MMP12, PIGV, MRPL9, SERPINA4, ADH1A, LRIG1, FA2H, ARHGAP9, AMY1A, CDIP1, PAICS, FMO1, CENPV, OSCP1, UGT2B7, H2AC19, MOCOS, GEMIN6, SEC13, RACK1,
SLC2A5, RNASEH1, PXYLP1, PIP4K2A, B3GALT4, KLK15, SIDT2, RGS1, ALG1, FGB, H2AC20, GAS1, ZC3H12D, MITF, UBE2B, ACSL5, GGPS1, GALE, GCFC2, PIMREG, GPS2, CLTC, MRPL13, XPO1, ATOX1,
GALM, HNRNPC, PTBP1, TEX36, ABCB1, RGS12, CD151, MYLK, ST14, EEF2, PHGDH, MIF4GD, CCNB1, UBE2A, RPS5, TBL1XR1, HPSE, HOOK3, ESYT3, PIGK, RGS6, SKOR2, PNMA2, CLTCL1, UMPS,
SUB1, PCNA, TRIM25, ABI3, SLC20A1, HIPK3, COPS3, ACO2, RGS16, APMAP, RBMS2, CCND3, ALKBH1, SEC24B, SUCLG2, NXN, TPI1, NOA1, PDCL3, PMVK, BZW1, VPS29, RPLP2, RAB18, FGL1,
CYB5A, CAPZA3, ANK1, TRNT1, MPEG1, MT2A, EBF2, PNRC1, YIPF1, ATG7, BRK1, KIT, MIPEP, AOC3, RIOK1, LRBA, ALG3, TTI2, AOC1, HMGA1, PRODH2, UPF2, COX17, PGK1, SLC25A21,
FAR1, RGS19, CILK1, RGS11, ANXA1, SPINK1, TCF20, ERN1, TEX13B, SLC11A2, CDIPT, GJE1, HENMT1, FDPS, RGS4, CDC42, SHMT2, SLC15A3, XPR1, SRMS, PATL2, STIM1, NR2F6, EPN2, GABARAP,
CTRB2, STX18, SAXO6, FBXO39, CYB5B, LDLRAP1, ITK, ZAR1, CTRB1, LRRD1, MYBL1, RGS10, PPP6C, PCDHGB7, UGT1A7, UGT1A8, MOCS1, ZNG1B, APAF1, PLBD2, UGT1A10, ELAC1, CBLN1, PRM3, EXOC6B,
DCP2, RALGDS, ABCC3, EXOC3, UGT1A4, PGR, POLR3H, FLOT1, RSPH6A, MDN1, WAC, ADH7, UGT1A1, SNRPD3, RGS21, PLS1, SUMO1, SLC20A2, RGS7, DRAP1, EXO1, AHCYL2, STK25, RABAC1, ZKSCAN7,
PSG3, KCNN4, GPLD1, GDAP2, SYP, ENO4, POFUT1, VCX, PRM2, BRDT, LSM1, ZNF185, ZNF665, VDAC3, GMPS, GPHA2, LXN, UGT1A6, PKM, RPL19, ANKRD49, PSMF1, MOGAT2, RPL15, MFGE8,
EPN3, CHML, KRT6B, RPL4, NIT1, CLEC4M, ABI1, PEF1, SEC14L4, CD55, RGS8, NIM1K, RGS17, MT1H, S100G, RGS20, ADCY8, CPOX, PRDM16, SYT7, MMP1, KRT28, ABCB4, FUS, PIGW,
FDXR, RTRAF, DEGS1, TOR2A, MBL2, EIF4E1B, ASNS, API5, SFMBT1, ZFP2, BECN1, CYB5R1, GPR161, PEX19, GRID2, SYT5, HHAT, C2CD2L, BTN3A3, COPS5, RGS18, FBP1, ATP2B4, VDAC2, H4C15,
GPT, CERT1, KRTAP1-1, MMP10, UFM1, NFX1, ZNF726, NRL, CLPP, FNDC3B, F11R, PPP1R14A, CCDC6, SERINC3, MCIDAS, MAT2A, GHR, UBE2K, ZNF680, OPLAH, ABCC4, MTCH2, LNP1, ATG3, FKBP2,
RNASE10, AZIN2, SLC37A4, GRAMD2A, DNAJC14, PTGDR, PRDX5, CREB3L4, H3C13, IRX3, ADH1B, H4C7, RGS5, RFX3, KRT81, GRAP2, CHIA, TUBB4B, TPK1, HAND1, CD63, UTP23, MED28, CIB3, RTN2,
FEZF1, ERVW-1, HSD17B6, RPS3A, HADHB, RPS15A, PAPOLB, SLURP1, ITPK1, PEX2, RMND5B, COASY, TKTL2, EHD3, TMEM201, DHRS2, RPL3, PARP1, EN2, RHOT2, BFSP2, RAB3IL1, MVD, CYB5R5, SCO1,
MAPK1, CPQ, ECHS1, YWHAE, IRX1, SPARC, CD9, ELF4, PATL1, AGMAT, EFNA5, CD81, WT1, TSG101, ATM, TSPO, RPE, ACSL3, EIF5A2, CTPS2, NR3C1, ACE, EHD2, SCGB2A2, CXXC5,
ELOC, UPF1, RPS11, STOM, MOGAT1, MEOX2, VPS4A, ICE1, RPS26, SIGMAR1, PRAG1, TMC6, TELO2, FLNC, APLF, SKIC2, HSP90B1, DNAI1, IREB2, GSN, RPS6KB2, FBXL5, DNAJC3, ARSL, FLNA,
PHYH, RB1, TKTL1, PSMD6, CATSPER1, TFE3, PPP2R2C, CEL, ETFA, CYB5R4, SYCP1, VPS13A, TKT, XDH, GGT1, SDE2, GJB1, SPATA12, CYB5R2, ACSL4, ELF3, HNMT, NOX1, RNASE1, WDR33,
PFKM, DCAF8L1, CDC27, NTSR1, PIK3C3, NEDD4, ELAC2, FN1, SMG1, RNF103-CHMP3, EHD1, PRDX3, KIF5B, RIGI, ZNF708, RNASET2, PIF1, EIF2AK3, MED18, LY6E, BNIP5, ANK3, HEMK2, PSAT1, TEDDM1,
OS9, THOC3, ZFP14, LARP1, SNRNP27, XRN2, RCAN2, REL, SF3B3, MMP11, PTK6, SERPINA3, CS, AHCYL1, CHD3, TXNDC9, TECR, TPSAB1, GADD45G, DCDC2C, AKT2, RPS7, PLPP2, CDC34, ABCG8,
ACLY, PEX11A, HLA-DRB5, SUMO2, SEM1, CYBB, CENPE, P4HB, XYLB, SKOR1, ETFB, KHDRBS2, GRHPR, ZNF569, TRIM67, ASIC3, USP6, SEC24C, CASP3, DPP9, GJA1, FDX2, DCAF8L2, SPTLC2, BCL10,
CKAP2, APOD, VARS1, FMN2, H1-8, SEL1L2, RIMS1, EVA1A, AMPD1, PIKFYVE, SLC17A2, NUP155, RAD51, OAT, SLC39A7, SRC, ARAF, GDI2, NPM1, ITFG1, OGA, WHR1, PARP3, AASS, H2AC4,
SEC61A1, GLDC, CTRL, ERI1, AK1, STRADA, MRPS7, PFDN4, XRN1, RINT1, HGS, TUBA3E, SCAF11, CHPT1, UBC, TUBAL3, UBE2I, AMT, RUMY1, HSD17B14, PITPNM1, KARS1, PGPEP1, SPTLC1, PARP2,
UBE2Z, ZNF718, SYCP3, TLCD3B, ALDH7A1, MYBL2, MB, TREH, CD300C, MAG, LARGE1, EEF1G, TUBB, ABCE1, PPIE, PCBP3, PSG8, OXA1L, ZNF816, CDC16, BIK, ALPG, SERPINB5, PAX6, SHROOM3
